Organism: Xenopus laevis
Source: Gene Ontology annotations
Aspect: molecular function
Evidence codes: IEA electronic annotation

Genes annotated directly (1):
- inpp5d.L (inositol polyphosphate-5-phosphatase D L homeolog): enables, IEA

GO term: inositol-1,3,4,5-tetrakisphosphate 5-phosphatase activity
Catalysis of the reaction: 1D-myo-inositol 1,3,4,5-tetrakisphosphate + H2O = 1D-myo-inositol 1,3,4-trisphosphate + phosphate.
Identifier: GO:0052659
Synonyms: D-myo-inositol (1,3,4,5)-polyphosphate 5-phosphatase activity; Ins(1,3,4,5)P(4) 5-phosphatase activity; Ins(1,3,4,5)P4 5-phosphatase activity
Parent terms: is a inositol-polyphosphate 5-phosphatase activity; is a inositol tetrakisphosphate phosphatase activity
